PMC4805855-mmc5.xlsx-MAPK6 interactome-Unnamed 36 MAPK6
Homo sapiens, Enrichr library Rummagene kinases

Study: PMC4805855
Set type: gene sets mined from supplementary tables of open-access papers
Resource: https://rummagene.com/

Genes (255):
HMGN2, CTNNB1, PSMD4, BRCA2, MFF, GLUL, CCT7, ANKHD1-EIF4EBP3, ECI2, UCHL5, AURKB, SLC16A1, KRT10, CEP170, ARFGAP3, DNAJC7, KRT16, UBE2O, TEX264, ATAD3A, ABCD3, PRKAR2A, COPS6, MYCBP2, NDUFA6,
GPN1, HUWE1, TMED7, PSMB2, PSMB4, POLR1A, TMBIM6, NCOA4, CCT8, GNAS, ARFGAP2, PSMC4, AIMP2, EGLN3, VIM, HIGD1A, CCNT2, UBL4A, LETM1, MAGED2, MLF2, POLR2C, ZNRD2, ECD, PPT1,
SPTLC1, RNF126, ILF2, IPO9, PTOV1, POLR2B, RADX, TM9SF2, WAPL, TMCO1, HAX1, RIF1, RSL1D1, CAD, SPART, DNAJB12, ZNF24, POLR1C, ECH1, KRT6A, PSMC6, HSPA8, POLR2H, FUNDC2, RTN4,
HSDL2, ATP5F1A, UQCRHL, SLC7A5, SLC25A10, MCM4, CDC42, TRIM33, TIMM50, PLK1, WDR6, ECPAS, MIS18A, TP53, DYNLL1, CDKN2A, VAMP7, PSMD13, DTYMK, TRAFD1, CCT6A, RAD23B, TELO2, GET3, SUGT1,
ATP6AP2, ARMCX5, IRS4, DHX40, MT-CO2, ATP5F1C, CDC6, IRAK1, PSMB3, TMEM165, TUBB2A, TMPO, SLC25A11, HSPA4L, SFXN1, SLC7A1, PSMD7, MAPKAPK5, LONP2, CCT4, NDUFAF4, PSMD3, MCM7, PSME2, PSMC2,
TOMM20, USP11, HSPB1, BAG2, BCKDK, VDAC2, VDAC1, CALML5, RPS27, MAGED1, SSBP1, ATP1B3, PSMC5, PAM16, NDUFS3, SYAP1, ATP5F1B, SLC25A13, HSPA4, SLC25A3, SQSTM1, ATAD3C, CDO1, PSMD11, DIS3,
AAAS, SCD, SLC25A5, ATP1A1, AURKA, BCAP31, ACSL3, AP3D1, PSMA2, CEP55, STUB1, CCT3, GET4, PSMD14, CLPX, FAR1, HERC2, TMEM41B, ASPM, SLC27A4, PSME3, MAPKAP1, SUMO2, HACL2, DNAJA2,
HSPA1A, PSMD8, PSMC1, VPS18, UQCRH, FOXRED2, AMBRA1, CDC7, TOMM34, CCNT1, ANKHD1, AKAP8L, TCP1, ATAD3B, RICTOR, CCT2, ZNF281, PSMC3, DSP, ATXN10, POLD1, FARSA, ATP6V1H, PFDN6, MTCH2,
DSC3, RPS27L, ELP1, PSMD12, RAD50, UBR5, SGTA, ATP6AP1, DNAJB6, COXFA4, SELENOK, TCAF1, METTL13, LONP1, DNAJA1, PPFIA1, MAPK6, AQR, STIP1, POLR2L, CCT5, PSMD6, LSM5, PSME1, POLR2A,
HSPH1, ADRM1, PSMD1, FAM162A, NDUFB10, CDIPT, KRT6B, PSMD2, SLC1A5, OCRL, TMED7-TICAM2, RPS27A, CEPT1, AP2S1, TPD52, PRAF2, HOOK1, KRT6C, DNAJA3, FAF2, NEURL4, RAF1, FANCI, TCEAL1, DHX34,
TOR1AIP1, VAT1, IPO7, UBE3A, ATP5PD
